Organism: Mus musculus
Source: miEAA, GO Annotations indirect mature

microRNAs (14):
- mmu-miR-15a-5p
- mmu-miR-1903
- mmu-miR-708-5p
- mmu-miR-1843a-5p
- mmu-miR-5101
- mmu-miR-184-3p
- mmu-miR-450b-3p
- mmu-miR-28a-5p
- mmu-miR-1955-3p
- mmu-miR-296-5p
- mmu-miR-1949
- mmu-miR-692
- mmu-miR-207
- mmu-miR-466l-3p

microRNA set: activation of transmembrane receptor protein tyrosine kinase activity (GO:0007171)
